Organism: Homo sapiens
Source: Harmonizome dataset GO Biological Process Annotations 2015
Set type: biological process

Genes (251):
GNG7, SERPINA7, GATM, EPM2AIP1, GCK, PAK1, BMP7, PPARG, RHOQ, ADIPOQ, CRHR2, GNG3, GNAI1, APOBEC1, RPS6KB1, SORBS1, HADH, EIF2B1, NR4A3, CAV1, ADM, PCK1, TIMP1, RAB10, KAT2B,
AKT1, GOT1, MYO5A, CREB1, AQP2, CPS1, ASS1, HHEX, SRC, GNG8, ACSL6, INHBB, GFPT1, PFKFB1, YES1, LRP5, IL6, STXBP3, PDE3B, CYC1, SPARC, ADCY4, UCP2, BSG, GHSR,
JUND, STAR, SREBF1, EGR2, UMODL1, PLN, PRKACG, TNFSF10, SLC34A1, UCP3, GJA1, CTNNB1, TIMP4, CXCL12, TRIB3, CITED1, STAT1, SCAP, ADCY6, GNG4, NEFL, APRT, GNG11, PDGFB, PPARA,
GNB3, PIK3R2, APEX1, SIRT1, RETN, ARG1, EGR1, BDH1, PRKACA, PAX6, TSC1, GNB1, PRKAR1B, TBC1D4, RAB8A, GCG, PTPRN, LPIN1, GNB2, NPPA, GNRHR, NFKB1, BTG2, GCNT1, TRIM24,
STC2, INPP5K, AANAT, PKLR, CACYBP, USF1, LYN, LCK, JUNB, GPR173, TFF1, GNG13, SESN2, CCL2, GIP, EIF2B4, GSK3A, MAX, SESN3, DAG1, GCGR, ADCY3, APOE, IRS1, POR,
GNG12, C2CD5, ADCY7, RELA, IRS2, OTC, YWHAG, PLA2G1B, PDPK1, CRY1, UPRT, CSK, EIF2B5, IGFBP5, TH, CCNA2, SORT1, INSIG2, NKX6-1, CFTR, LEP, PRKCI, CPEB1, CAPN10, SLC25A33,
PRKAR1A, PIK3R1, OGT, EREG, SRD5A2, RAB8B, QDPR, TRIM16, HCK, ANXA1, MGARP, CRHBP, GGH, PRKAR2A, OXT, CRHR1, TLR2, PCSK9, WDTC1, FGR, MAS1, EIF2B3, SLC27A1, HSD11B2, PRLH,
GAL, MDM2, ENPP1, EIF2B2, VAMP2, GLP1R, PRKAR2B, DENND4C, ADCY5, SSTR5, PPAT, PLAT, SLC2A4, RBP4, SSTR3, GNG5, PRKDC, FOXO1, IL10, GNB4, FER, SSTR2, SLC9A1, HADHA, RAB13,
SSTR4, MTUS1, PARP1, GPER1, WNT1, MC4R, COL1A1, CDO1, BRAF, HDAC5, CDKN1B, BLK, ADCY1, CYP11A1, NGF, STK11, F7, SSTR1, INSR, FYN, GLP2R, XBP1, OXTR, GNG2, PRKACB,
GHRHR, SELENOS, TEK, RAB12, EDN1, AREG, ADCY8, UBE2B, HDAC9, GNG10, CPEB2, AGRP, AKT2, VGF, ADCY2, FABP3, TFF3, CCN2, ADCY9, LRP6, ACVR1C, RAB31, GPLD1, GALP, INPPL1,
APOC3

Gene set: response to peptide hormone
Any process that results in a change in state or activity of a cell or an organism (in terms of movement, secretion, enzyme production, gene expression, etc.) as a result of a peptide hormone stimulus. A peptide hormone is any of a class of peptides that are secreted into the blood stream and have endocrine functions in living animals. (Gene Ontology, GO_0043434)
Link: http://amigo.geneontology.org/amigo/term/GO:0043434
